Organism: Homo sapiens
Source: Gene Ontology annotations
Aspect: molecular function
Evidence codes: IBA biological aspect of ancestor; IDA direct assay; TAS traceable author statement

Genes annotated directly (1):
- SLC2A13 (solute carrier family 2 member 13): enables, IDA PMID:11500374; TAS; IBA

GO term: myo-inositol:proton symporter activity
Enables the transfer of a solute or solutes from one side of a membrane to the other according to the reaction: myo-inositol(out) + H+(out) = myo-inositol(in) + H+(in).
Identifier: GO:0005366
Synonyms: myo-inositol:hydrogen symporter activity
Parent terms: is a myo-inositol transmembrane transporter activity; is a solute:proton symporter activity
